GO term: serotonin binding
Species: Gallus gallus
Database: Gene Ontology annotations
Description: Binding to serotonin (5-hydroxytryptamine), a monoamine neurotransmitter occurring in the peripheral and central nervous systems, also having hormonal properties.
Identifier: GO:0051378
Synonyms: 5-hydroxytryptamine binding
Parent terms: is a cation binding; is a amine binding; is a heterocyclic compound binding
Aspect: molecular function
Evidence codes: IBA biological aspect of ancestor; IEA electronic annotation

Genes annotated directly (4):
- HTR4 (5-hydroxytryptamine receptor 4): enables, IBA
- LOC112533511 (sodium-dependent serotonin transporter-like): enables, IBA
- LOC422929 (histamine H2 receptor-like): enables, IBA
- SLC6A4 (solute carrier family 6 member 4): enables, IBA; IEA

Genes annotated directly: enables, IEA (6):
- HTR1F (5-hydroxytryptamine receptor 1F)
- HTR2B (5-hydroxytryptamine receptor 2B)
- HTR3A (5-hydroxytryptamine receptor 3A)
- HTR1A (5-hydroxytryptamine receptor 1A)
- HTR1E (5-hydroxytryptamine receptor 1E)
- HTR1D (5-hydroxytryptamine receptor 1D)
